Organism: Gallus gallus
Source: Gene Ontology annotations
Aspect: biological process
Evidence codes: IEA electronic annotation

Genes annotated directly (2):
- CHD7 (chromodomain helicase DNA binding protein 7): involved in, IEA
- PKD1 (polycystin 1, transient receptor potential channel interacting): involved in, IEA

Further genes annotated to more specific terms (5):
LRP2, TBX3, NPR2, LHX1, STRA6

GO term: genitalia development
The process whose specific outcome is the progression of the genitalia over time, from its formation to the mature structure.
Identifier: GO:0048806
Synonyms: genital development
Parent terms: is a animal organ development; is a reproductive structure development; part of sex differentiation
Child terms with annotated genes: male genitalia development (1); female genitalia development (5); genitalia morphogenesis (1)
